Organism: Saccharomyces cerevisiae
Source: YeastEnrichr library PPI Hubs BioGRID 2018
Set type: interaction partners of the named gene

Genes (108):
- AAR2 (U5 snRNP complex subunit AAR2)
- AIM4 (Aim4p)
- BMH1 (14-3-3 family protein BMH1)
- BRR2 (ATP-dependent RNA helicase BRR2)
- BUD31 (U2 snRNP complex subunit BUD31)
- CBC2 (nuclear cap-binding protein subunit CBC2)
- CEF1 (Cef1p)
- CKI1 (bifunctional choline kinase/ethanolamine kinase CKI1)
- CLF1 (Clf1p)
- CUS1 (U2 snRNP complex subunit CUS1)
- CWC2 (active spliceosome conformation promoter CWC2)
- CWC21 (U2-type spliceosomal complex subunit CWC21)
- CWC22 (U2-type spliceosomal complex subunit CWC22)
- CWC23 (U2-type spliceosomal complex subunit CWC23)
- CWC25 (U2-type spliceosomal complex subunit CWC25)
- DHH1 (DExD/H-box ATP-dependent RNA helicase DHH1)
- DJP1 (Djp1p)
- DNA2 (bifunctional ATP-dependent DNA helicase/ssDNA endodeoxyribonuclease DNA2)
- DPC29 (post-initiation translation factor DPC29)
- ECM2 (Pre-mRNA-splicing factor ECM2)
- ECM5 (Ecm5p)
- EXO84 (exocyst subunit EXO84)
- FMP45 (Fmp45p)
- FOB1 (replication fork barrier binding protein FOB1)
- GAL80 (transcription regulator GAL80)
- GCN2 (serine/threonine-protein kinase GCN2)
- GPM1 (phosphoglycerate mutase GPM1)
- HEK2 (Hek2p)
- HHF1 (histone H4)
- HHF2 (histone H4)
- HSP78 (chaperone ATPase HSP78)
- HTB1 (histone H2B)
- HTB2 (histone H2B)
- HUB1 (ubiquitin-like protein HUB1)
- KAR3 (Kar3p)
- LEA1 (U2 snRNP complex subunit LEA1)
- LIN1 (U5 snRNP complex subunit LIN1)
- LSM2 (Sm-like protein LSM2)
- LSM3 (U4/U6-U5 snRNP complex subunit LSM3)
- LSM4 (U6 snRNA complex subunit LSM4)
- LSM5 (RNA-binding protein LSM5)
- LSM6 (U4/U6-U5 snRNP complex subunit LSM6)
- LSM7 (Sm-like protein LSM7)
- LSM8 (U4/U6-U5 snRNP complex subunit LSM8)
- LUC7 (Luc7p)
- MIG1 (transcription factor MIG1)
- MMS22 (Mms22p)
- MUD1 (Mud1p)
- NAM8 (Nam8p)
- NOG2 (putative GTPase NOG2)
- NTR2 (Ntr2p)
- PAB1 (polyadenylate-binding protein)
- PRP16 (DEAH-box RNA helicase PRP16)
- PRP18 (mRNA splicing protein PRP18)
- PRP19 (E3 ubiquitin-protein ligase PRP19)
- PRP2 (DEAH-box RNA-dependent ATPase PRP2)
- PRP21 (Prp21p)
- PRP22 (DEAH-box ATP-dependent RNA helicase PRP22)
- PRP28 (mRNA splicing protein PRP28)
- PRP3 (U4/U6-U5 snRNP complex subunit PRP3)
- PRP31 (U4/U6-U5 snRNP complex subunit PRP31)
- PRP39 (Prp39p)
- PRP4 (U4/U6-U5 snRNP complex subunit PRP4)
- PRP40 (snoRNA-splicing protein PRP40)
- PRP43 (DEAH-box ATP-dependent RNA helicase PRP43)
- PRP45 (mRNA splicing protein PRP45)
- PRP46 (mRNA splicing protein PRP46)
- PRP6 (U4/U6-U5 snRNP complex subunit PRP6)
- PRP9 (SF3a splicing factor complex subunit PRP9)
- PUF3 (mRNA-binding protein PUF3)
- RAD4 (Rad4p)
- RPC82 (DNA-directed RNA polymerase III subunit C82)
- RSE1 (U2 snRNP complex subunit RSE1)
- RSP5 (NEDD4 family E3 ubiquitin-protein ligase)
- SLU7 (mRNA splicing protein SLU7)
- SMB1 (mRNA splicing protein SMB1)
- SMD1 (mRNA splicing protein SMD1)
- SMD2 (mRNA splicing protein SMD2)
- SMD3 (mRNA splicing protein SMD3)
- SME1 (mRNA splicing protein SME1)
- SMX2 (mRNA splicing protein SMX2)
- SMX3 (mRNA splicing protein SMX3)
- SMY2 (Smy2p)
- SNP1 (U1 snRNP complex subunit SNP1)
- SNR14 (ncRNA)
- SNR6 (ncRNA)
- SNR7-L (ncRNA)
- SNR7-S (ncRNA)
- SNT309 (Snt309p)
- SNU114 (U5 snRNP GTPase SNU114)
- SNU56 (Snu56p)
- SNU66 (U4/U6-U5 snRNP complex subunit SNU66)
- SPP381 (U4/U6-U5 snRNP complex subunit SPP381)
- SPP382 (mRNA splicing protein SPP382)
- SRRM2
- SSA1 (Hsp70 family ATPase SSA1)
- SSB1 (Hsp70 family ATPase SSB1)
- STO1 (Sto1p)
- SWA2 (auxilin-like protein SWA2)
- SWI1 (Swi1p)
- SYF1 (mRNA splicing protein SYF1)
- UBI4 (ubiquitin)
- UGA1 (4-aminobutyrate transaminase)
- UPC2 (Upc2p)
- URN1 (Urn1p)
- VAM6 (Vam6p)
- YDL085C-A (uncharacterized protein)
- YJU2 (mRNA splicing protein YJU2)

Gene list: PRP8
